peptide-N4-(N-acetyl-beta-glucosaminyl)asparagine amidase activity
Mus musculus, Gene Ontology annotations

Catalysis of the reaction: 4-N-(N-acetyl-D-glucosaminyl)-protein + H2O = N-acetyl-beta-D-glucosaminylamine + peptide L-aspartate. This reaction is the hydrolysis of an N4-(acetyl-beta-D-glucosaminyl)asparagine residue in which the N-acetyl-D-glucosamine residue may be further glycosylated, to yield a (substituted) N-acetyl-beta-D-glucosaminylamine and the peptide containing an aspartic residue.

Identifier: GO:0000224
Synonyms: PNGase
Parent terms: is a hydrolase activity, acting on carbon-nitrogen (but not peptide) bonds, in linear amides
Aspect: molecular function
Evidence codes: IBA biological aspect of ancestor; IEA electronic annotation; ISO sequence orthology; ISS sequence or structural similarity

Genes annotated directly (1):
- Ngly1 (N-glycanase 1): enables, IEA; IBA; ISO; ISS PMID:10831608
